# negative regulation of membrane depolarization during cardiac muscle cell action potential

Organism: Mus musculus
Source: Gene Ontology annotations
Aspect: biological process
Evidence codes: IMP mutant phenotype

Any process that stops, prevents or reduces the frequency, rate or extent of membrane depolarization during a cardiac muscle cell action potential.

Genes annotated directly (1):
- Cav3 (caveolin 3): involved in, IMP (occurs in regular ventricular cardiac myocyte; occurs in neonate stage) PMID:25257915

Identifier: GO:1900826
Synonyms: down regulation of membrane depolarization during cardiac muscle cell action potential; down-regulation of membrane depolarization during of cardiac muscle cell action potential; downregulation of membrane depolarization during cardiac muscle cell action potential
Parent terms: is a regulation of membrane depolarization during cardiac muscle cell action potential; is a negative regulation of membrane depolarization
Regulates: negatively regulates membrane depolarization during cardiac muscle cell action potential
